# Intellectual disability-seizures-hypophosphatasia-ophthalmic-skeletal anomalies syndrome

Organism: Homo sapiens
Source: Orphanet rare diseases and associated genes

A rare congenital disorder of glycosylation characterized by neonatal hypotonia, global development delay, developmental regress and severe to profound intellectual disability, infantile onset seizures that are initially associated with febrile episodes with subsequent transition to unprovoked seizures, impaired vision with esotropia and nystagmus, progressive cerebral and cerebellar atrophy, skeletal abnormalities (including brachycephaly, scoliosis, slender long bones, delayed bone age, pectus excavatum and osteopenia), inverted nipples and dysmorphic features including high and narrow forehead, frontal bossing, short nose, depressed nasal bridge, anteverted nares, high palate and wide open mouth consistent with facial hypotonia. Other features may include cardiac abnormalities (such as patent ductus arteriosus, atrial septal defects), urogenital abnormalities (such as nephrocalcinosis, urolithiasis), and low plasma concentration of alkaline phosphatase.

Associated genes (1):
- PIGT (phosphatidylinositol glycan anchor biosynthesis class T): disease-causing germline mutation(s), PMID:23636107

Identifier: ORPHA:369837
Parent terms: is a Syndromic craniosynostosis; is a Congenital disorder of glycosylation-related bone disorder; is a Multiple congenital anomalies/dysmorphic syndrome-intellectual disability; is a Disorder of glycosphingolipid and glycosylphosphatidylinositol anchor glycosylation; is a Neurometabolic disease; is a Genetic multiple congenital anomalies/dysmorphic syndrome-intellectual disability
